Organism: Mus musculus
Source: CellMarker 2.0
Tissue: Meninge
Condition: normal

Marker genes (1):
- Siglech (sialic acid binding Ig-like lectin H): experiment (PMID 34479995)

Cell type: Plasmacytoid dendritic cell(pDC), Meninge
Cell Ontology: CL:0000784
Papers: Bcl6 controls meningeal Th17-B cell interaction in murine neuroinflammation. Proceedings of the National Academy of Sciences of the United States of America 2021 (PMID 34479995)
